Transcription factor: bHLH34 (AT3G23210)
Species: Arabidopsis thaliana
Database: AGRIS AtRegNet

Confirmed direct targets, PMID 25533953 (1):
- PHV (Homeobox-leucine zipper family protein / lipid-binding START domain-containing protein)

Confirmed direct targets, PMID 26921305 (1):
bHLH104

Confirmed direct targets, activated, PMID 26921305 (1):
BHLH101

Unconfirmed direct targets, PMID 26921305 (3):
- bHLH39 (basic helix-loop-helix (bHLH) DNA-binding superfamily protein)
- BHLH100 (basic helix-loop-helix protein 100)
- bHLH38 (basic helix-loop-helix (bHLH) DNA-binding superfamily protein)
